Bothrops ammodytoides: curated Gene Ontology annotations
Source: UniProt-GOA
Evidence codes: EXP inferred from experiment; IDA direct assay

lipid catabolic process (biological process, GO:0016042)
- P86907 (Acidic phospholipase A2): involved in, IDA PMID:22975267

phospholipid metabolic process (biological process, GO:0006644)
- P86907: involved in, IDA PMID:22975267

extracellular region (cellular component, GO:0005576)
- P86907: located in, EXP PMID:22975267

A2-type glycerophospholipase activity (molecular function, GO:0004623)
- P86907: enables, IDA PMID:22975267
